Liver_Parent08_55genes
Homo sapiens, GeneSigDB

Table 2. Selected Transcripts; numerous transcription factors associated with inflammation were translationally upregulated and included the three liver-enriched transcription factors RARA  RXRA and RXRB and STAT6 

Tissue: Liver
Study organism: Human
Platform: affy_U133A
Source paper: PMID 18221535, Table21

Genes (37):
IL6R, CYP2B6, SERPINA1, HLF, RXRB, ADH1B, ADH1C, PPARA, MEF2D, IFI16, PDGFB, CYP7B1, MME, CYP2A6, CEBPA, SMARCA2, RXRA, OAS1, PPARD, SLC27A3, SMARCB1, MMP3, RARA, STAT6, SERPINF2,
IGFBP1, TGFBR2, SERPINA4, CYP2C19, BMP2, CYP3A4, MEF2C, CYP3A5, ADH6, IRF3, EGR1, CYP4F3
